Organism: Drosophila melanogaster
Source: FlyBase gene groups

Members (4):
CG1492, CG17636, CG4829, Ggt-1

Gene group: Gamma-glutamyl transpeptidases (GGT)
Identifier: FBgg0001441
Parent terms: subgroup of Threonine peptidases (TPEPT)
